# H3K4me1 CD14-positive monocyte hg19

Organism: Homo sapiens
Source: Enrichr library ENCODE Histone Modifications 2015
Set type: genes marked by a histone modification in a cell type, from ChIP-seq
Resource: http://genome.ucsc.edu/ENCODE/downloads.html

Genes (2000):
DHCR7, SLC66A1LP, NDNF, LOC375196, IGF2BP1, ELL3, SERPINB6, AGTR1, EPHB2, NDP, MIR618, KCTD8, MORC4, PRTFDC1, GRB7, IRF6, LILRB5, FREM3, MRPL3, MIR3154, SVEP1, SIAE, PRSS57, FBXO10, KRIT1,
VKORC1, SNHG11, ADORA2A-AS1, EMID1, PSAT1, AMOTL2, SORBS3, PRECSIT, LOC100507050, CITED1, CCNE2, LOC728066, TPM2, NEUROG3, COXFA4, RSPH9, SV2C, ADTRP, DHX40, CFAP95, SPATS1, BAG1, HAPLN3, LOC441242, CACHD1,
KRT8, TIGD7, PREB, MAGED2, SLC2A11, ZNF471, CTSW, HSD17B14, OSR2, COL6A1, SEC14L5, GABRB2, ATP6V0D2, DENND2C, ZC2HC1A, GALNT14, PYGO1, HCN3, NEURL1, TUBB4A, TRIM61, KCNK13, CATSPERZ, PRDM16, EIF4E,
KREMEN1, SHISA3, CNPY2, RANBP17, SNORD77, PCED1B, CFAP263, OAZ3, FANCB, PDK2, LAMC2, RAPGEFL1, BMS1, PLA2R1, ARL10, FA2H, MRPL38, ARVCF, C19orf33, MT3, USP43, DCBLD2, CHCHD6, PYHIN1, LHX9,
BEX3, LOC728558, ATP6V1C2, ANKRD24, EMX1, MIR320C1, EMG1, C11orf91, LOC151475, SLC18A2, STOML2, TOE1, MRPS17, MCM10, AMIGO3, CPLANE2, SLC12A5, CR2, REM1, LOC284798, PDIA3P1, CDC42EP5, ALDH1A2, LOC285629, ZNF300,
GSPT1, YWHAH-AS1, PDZD9, IL7R, PHLDB3, TWNK, H2BC14, LOC284837, CD80, GUSBP11, ST8SIA1, MIR31HG, RDH13, DCTPP1, TEX264, CRY2, GPRC5C, SFXN4, SLAMF6, DPYSL5, DNAJC15, GFRA3, CALCRL, CFAP157, MGAT4A,
HSPBP1, DTX3, KIF19, ELP2, RDH14, PSMD3, C12orf56, CXCR1, ZNF783, FBLN2, WNT10B, DHDH, TEAD2, TMEM145, MRPL24, SPAG17, ASAH2B, P4HA3, ACSM3, GLB1L3, FBXO41, SOX5, LOC150197, RAET1L, MIR3917,
GPRC5A, TRAK2, GALNT10, ZNF704, H2BC26, MIR330, ARC, TNFRSF11B, USP28, VPS28, HPS5, ROR1, URB1, RTEL1, TMEM26, SLC35D4, DOC2A, CLSTN2, ASRGL1, SLC30A5, SMO, GPM6A, ZXDB, ZFP3, UTP25,
GFI1B, RIF1, RBM45, METTL3, PPOX, BCL2L12, CLCN4, LOC728819, LOC100292680, ZNF284, ZNF559-ZNF177, GATC, SAMD9L, BMP3, CDC25B, TMEM86A, AHCY, MIR4792, PABPC1L, APBA3, FKBP11, ATP5F1A, PRR19, ROCK1P1, MIR1184-1,
CLPTM1, RSPH1, SFTPD, ZNF445, FAM218A, KIAA1217, EN2, ZG16B, MAD2L1, CCRL2, LAT, NKAPL, MIR34B, C15orf40, LOC91149, LOC283335, LY9, BDP1, SLC45A3, TOMM70, TSSK3, NBN, HOXB2, SLC37A3, CAVIN3,
GARIN2, AIF1L, ZNF833P, NSDHL, LRRC71, TROAP, MEIOB, ZNF628, HMGN3, LINC00028, CTXN1, LOC100130298, ZNF74, PEAR1, ATP8B5P, PTCHD3, WWTR1-AS1, SGO2, CRABP2, SDF2L1, ZNF354B, MIR210, PDAP1, ADCK5, ABHD17A,
TMEM67, PARP3, DNAAF3, KIR3DL3, PABPC3, IGSF9B, H2AC11, GREM1, MIR3665, HEXB, BTBD8, MIR425, LINC00477, EPG5, MIR759, CLINT1, SLC18B1, KIZ, IFT172, EFCAB10, PSMC2, PMEL, LOC338799, CAMK2D, GORASP2,
MAP3K13, CIDEA, ZIC3, LPCAT2, NPHP1, ZNF75D, EPCAM, RNF4, PAIP1, BCRP2, BARHL2, WDR5B, FUCA2, MYO10, H3C8, JAKMIP2, CCDC66, DLK2, APOC1, URGCP, LINC00652, DUOXA1, LOC100507173, THAP7-AS1, MSRB3,
TEKT1, CHN1, NCKAP1, DPPA4, WFIKKN1, PRKAB1, ERICH5, ABCG2, BLM, DNMT3A, PACRG, GJC1, PFKL, RBM24, PRKD2, HCAR3, FHL1, DNALI1, ADAM32, FADS6, LAMA4, OR8G2P, C1orf226, SYTL1, CD72,
PHB2, APOM, CALHM3, TMEM135, ALDH18A1, MBD4, FLJ21408, THSD1P1, MEI1, ZFR, MIR1184-3, CSF2, EXD2, LINC02872, C5orf52, SYT6, AAR2, RAB37, NDUFC2, TUBB2B, EGFEM1P, RSAD2, ADAMTS15, ARMC3, MRPS2,
FER, TM2D1, NSUN7, C5orf63, C5orf24, CDKN2B-AS1, PYROXD2, ZNF660, GPR68, PITX3, EID3, SPAG1, PHOX2A, AIG1, HSD17B10, IFT122, SPATA4, ZNF395, DEPDC7, TNFSF11, CHDH, CAMK2N2, VAV2, GBX1, SLC2A14,
PHKB, ZMYND11, UQCC1, LOC100130855, ZFP2, YAP1, LOC100289509, TOMM5, FBXO6, CECR2, GOLT1B, ORAI1, PARP15, ALDH1B1, ZNF563, OLR1, TLCD2, KIF5A, WNT6, FAM131A, HOTTIP, IQCC, KDELR3, FUT6, MIR378D2,
MIR3199-2, LOC157273, ATRNL1, CCNB1IP1, PPIC, FOLH1, SCN4B, EPS8L1, LAT2, LY6K, LOC100129361, SOBP, APOBEC3H, NHLRC1, AIM2, MIR145, MMRN1, SCRN1, RAI14, CUL2, HHAT, ABLIM1, LINC00339, GOLT1A, ARID5B,
DNAH10, LOC100134015, XPNPEP3, RNF180, CSTPP1, AKAP5, HCCAT5, UBE3C, LOC100128505, MBOAT4, CIT, GP9, SNUPN, EFCC1, PHF8, TGIF1, ERVFRD-1, SLC26A10P, MIR9-2, CDK2AP1, PPAN, PINX1, CLDND1, ZNF680, FHAD1,
ADH5, THADA, CLSTN3, C3orf80, SLC16A1, TNK1, SNX22, TPD52L1, KASH5, ADRA2A, MFF, LOC339529, CD58, CA5B, SPAG6, PLVAP, CFAP92, LRRC23, FGF18, ZNF260, USP39, BCKDHB, RDH11, SNX7, DNAI1,
LOC100130148, DNAH12, LRIG1, RNF32-DT, F8, LYPD5, MT1G, VASH2, GGA2, CYYR1, E2F7, FAM151B, AS3MT, TAF9B, SRPX2, FLJ35024, ZDHHC16, H4C4, SNORD49B, YARS2, REEP2, LINC02694, SPRED1, ZNF777, NOP2,
GTF2H1, ACOT4, CD59, PLEK2, TYW2, MORC2, ABCB8, CD8A, CCDC110, COA3, NMB, SMC1B, PPP1R3C, RUNDC3A, APOL4, POLE2, GIPC2, CCNI2, LPIN1, KIR3DX1, CFAP299, SEC61B, BOC, NDUFAF3, NHS,
TMEM120B, KDR, URB1-DT, FMNL2, MINPP1, LOC386758, POMC, HSD11B1, C2CD3, PODNL1, ZDHHC12, HBQ1, FAM50B, TAMALIN, OLFML2B, SNX32, ATP7B, LRRC4C, TBC1D12, TM7SF2, DEGS2, PTGR1, SNHG4, BEST1, ENO3,
COL13A1, CD28, TRIB3, LOC100505549, MIR1915HG, LOC401074, MINAR1, PRRX2, DEFA10P, H4C6, RNF144A, ALOX12, SPC25, PLTP, ADGRV1, TMEM242, FAHD1, MT1M, ZSCAN20, POFUT4, CHMP5, TP53BP1, UBR4, SCRIB, MIR3680-1,
CDH1, PRR16, CD163L1, ST20, SLC9A2, PROCR, CCDC63, TESPA1, LOC100130231, GRIA4, MIR148B, LINC00685, KHDRBS2, VSTM5, MYL9, TUFT1, TRIOBP, SLC25A39, AURKA, SLC25A35, UNC13D, CHI3L1, YARS1, KCNH1, LOC728739,
SLC4A11, R3HCC1L, WHAMM, MIR3148, GLS2, SDHAP3, MOK, SERP2, ERICH3, CGAS, ARSD, TRABD2A, SLC36A4, LOC284751, CFAP70, KRT7, CCDC171, GCOM1, PDE1B, SEMA6A, MIR152, LOC646627, LOC100130557, NEUROD4, CRISPLD1,
CIB3, HOXD1, LOC641467, ZNF283, LGALS3BP, CCL5, ABCA11P, ADAM22, RRP7A, NME4, C22orf39, GP1BA, LOC440356, GNG8, ACTRT3, ZNF502, KCNT2, CCDC186, ZDHHC1, MIR505, PSCA, LILRA4, DTD2, ZNF285, LOC729177,
PLAT, CDK2, SELENOW, SNX31, EPB41L4A, NFATC2, TRIAP1, ZSWIM2, CDH2, VTN, NOL8, GNMT, LYNX1, SLC25A23, ONECUT1, CFAP144, ACHE, HERC6, ANKRD35, SLC2A12, GRIN3A, LGR4, ATP5MK, N4BP3, LINC00114,
TSPAN6, NR1H2, LOC100499466, ODAD2, LUC7L3, TRIT1, ZNF57, LTBP1, MYO5B, LOC494558, PARVG, SOX4, RARRES1, KIAA0319, TOP2A, DEFB1, HDHD3, IFITM1, AKR7A3, C9orf163, ACY1, CMTM3, CEP120, TOMM40L, TRPC2,
ANAPC2, C1QL4, NEIL2, SLC38A6, UBE2D4, CARMIL2, HDDC3, CD22, MIR23AHG, PSIP1, LOC648809, GBP1P1, GNAZ, ACP3, PABPN1, UNC119B, ESRRA, LOC644961, TINF2, BICDL2, GLIPR1L1, ZNF569, ERRFI1, STRADB, MID2,
SEMA3C, SLC29A2, ATP6V1F, LOC729678, SLC25A6, ZNF584, CYB5R2, LEPROTL1, ZNF415, HMX2, MYADM, CHMP4A, CUL5, ZNF233, RRP7BP, PDLIM1, C12orf75, ARMCX6, KLRK1, PODXL, QARS, CHAC1, NUCB1, TEKT3, SNRPF,
TRMT2A, LCA5, RBMS3, MOXD1, METTL1, ALCAM, DDX27, FNIP2, CASP10, ALG8, HPDL, NIPAL1, COX6C, LOC100288428, TCEAL9, HBM, ACCS, PLA2G4C, MOB3B, IL12RB1, MRPL43, FABP3, C20orf96, DBI, MCM3,
CSPG4, COMMD1, HLA-DRB5, SLC25A28, ITGAE, ATM, MLLT3, PDE1C, DUSP4, SYMPK, ITGA3, TXNRD1, FZD6, GMFG, LOC100128071, B3GNT3, RASL11B, OTOP2, FAN1, SEMA5B, FAM215A, NEFH, LOC100131347, MIR1908, ATF5,
COL25A1, GSTM5, CATSPERT, HAP1, KCNC4, AIRIM, SEMA4F, WIPF1, RPP14, MIR4787, SPOCK1, LNP1, MED8, CDO1, AP3S2, THRA, KCNS1, FAXDC2, SIRPG, C10orf53, PTCH2, RNF207, PLEKHG3, AGPAT5, LOC100506409,
NDC1, USP35, ANKRD18B, RPL29, LOC93432, NEUROG2, UGT3A2, ECPAS, WDR13, NEURL3, PDCD7, MCTS1, FKBP9, ZNF48, EXOSC3, MGMT, HAUS1, ZNF518A, C1QTNF6, CCDC43, ZFP69B, CRPPA, LSM5, TSLIG1, TNKS2,
CCL24, BFSP1, LACC1, LOC284023, STRIP2, TTC3, CYP24A1, PLXNB3, BBS5, SIGLEC6, DEF8, KLK10, ARFGEF3, PLEKHB1, CDK5R2, AK1, CYRIB, MIR212, DNAI3, PSMD4, ESCO1, GFER, KCNG1, SERPINA1, MIR4754,
MYEF2, FOXJ3, LOC729059, NKX2-6, LOC100499227, LSR, C1RL-AS1, SLC19A3, DUOXA2, LINC03040, CCT6A, CA3, PSTK, FOXA3, HLCS, EVPLL, LRRC34, GPI, PGAP4, LAG3, POLE4, GADL1, ZSCAN12P1, HELQ, DACH1,
RHOD, PDZRN4, LOC338651, NPPC, LOC286002, UPP1, CCDC38, LOC155060, ZNF134, FFAR4, PCDH10, HAUS7, GHSR, EDC4, GSDMC, LAMA3, ZBTB8A, LRIG3, RAB36, DCLRE1A, TARS1, CCDC162P, OSR1, SDF4, SCNN1G,
NPAT, TTLL5, GSTM2, MIR143, CENPP, ZNF572, GNG11, TMEM221, SETBP1, RPSA2, MED22, MGP, AKR7L, DDX11, LRRC1, NXPH3, SEZ6L, LOC730101, GJA3, ATP6V1E1, TXNDC16, MIR4443, SNORD49A, RASSF6, DNAJB9,
TUBB6, FGF5, DHODH, RPL10, DUOX1, ZNF576, ESYT3, C8G, TEDC2, ARMCX1, WASHC2A, SYNJ2, ERICH4, ACSS3, C9orf78, MRS2, RPS6KA2, DDIT4L, LOC100129917, CCND1, FBXL19, DHX33, TAF12, C3orf70, PRDM11,
GNB1L, SLC39A14, SRP72, F2RL3, TEX19, GUSBP5, NIBAN3, PPP2R2A, BRF2, LOC728392, SERF2, CTSG, ALK, SERHL2, GLIDR, COPG1, HDDC2, HIBCH, RGS7BP, SPTSSB, CCL8, PPP1R14A, RAB29, CHCHD1, RIPPLY3,
MAST2, BANK1, ZNF781, TNFSF9, BSN-DT, CC2D2A, SAXO6, CD9, CNIH3, ARX, DRC2, SCARA3, PNMA8A, ETV5, RIC8B, CDKL2, STARD13, TUBB2A, THOC7, CD209, ABCD4, SLC4A8, STX5, CCDC39, LOC729506,
TSSK6, NT5C1A, SYNE2, RAP1GAP, FHIP2B, STYK1, IL11RA, DKK4, NPY1R, ZNF225, HYMAI, CRYBB1, NR2C1, SH2D2A, WIF1, NDUFC2-KCTD14, LRAT, BIN2, CD5, RETREG1, HRCT1, PPAN-P2RY11, TARM1, SNX12, C8orf76,
ZNF570, LOC100506776, TMEM108, RTEL1-TNFRSF6B, NPBWR1, DAW1, TBC1D30, FCRL6, KCTD14, LOC149837, RNASEL, ZNF692, MAPKBP1, FASN, COL26A1, HCG18, BCAS4, NXPH4, NAXD, LOC100289178, FZD4, ANKRD53, MIR2277, LOC100287177, TTPAL,
TMEM69, TRIM59, VPS37D, SH3GL3, MFAP4, GNG12, ZNF607, NSMCE4A, DKK1, FBXO16, BHMT, CCDC34, KLF15, S1PR5, TMEM59L, TRAIP, ZSCAN25, NPY4R, TSPAN9, MEIS2, ZBBX, GATB, PNMA2, MCTP1, HECTD1,
HCG25, PLXNB1, EPHX4, FAM174B, COQ3, MIR4426, CHST6, RAB1B, ACADL, GJC3, CD99P1, PRSS23, H2BC6, PTENP1, RGS9, TMEM14A, FAM184B, GATA4, GSTT1, MIR596, EPS8L2, DISP3, CYP2J2, EPHX2, EIF5B,
AFAP1L1, P3H3, FBXL18, SDK2, C8orf48, CATSPERE, GPR132, RBIS, CELSR2, ADGRL1, ZFAND1, AP3B2, ANKS1A, ZNF436-AS1, PHTF2, MATCAP1, SH2D3A, PTCH1, SIX2, PGCKA1, NCAPD2, NUDT6, PIGH, DFFA, REEP1,
CACTIN-AS1, RPP38-DT, MT1DP, MAL2, RAET1K, MIR933, NHLRC4, FAR2, ATP6V0CP3, DPY19L2P3, ESX1, TFAP2E, GVINP1, LINC00092, GPA33, AHSA1, WFDC3, PIGY, CBS, TSPAN15, ATP6V0C, MOCOS, CSRP1, FASTKD4, ZBTB40,
STAP2, PRR18, ZNF263, GNG4, SPOCK2, LOC283683, MYBBP1A, TTLL6, SYN1, SELENOM, GPR37, BIRC5, MIR4664, BTN2A1, HELZ2, RASL11A, MAGI2-AS3, LINC02915, ZNF343, PDPR, EPHX3, SPATA24, GLDC, SKA1, RARB,
TRAPPC9, LMCD1, ZPBP, COXFA4L3, CCL7, PAQR9, SLITRK5, RAET1G, GPRASP3, RLN1, IL17RE, MNAT1, PROSER1, INTU, KCNN4, SERINC4, GPC2, CCL19, PRPSAP2, FPGS, B3GALT2, ADGRG6, MCEE, CNPY1, C4orf36,
NUP50, TCEAL1, MIR1469, NXPE3, ABLIM2, ADCY3, MATR3, CA8, LMOD1, ABCA1, LOC100129213, SLC6A4, METTL8, DYRK3, MIR210HG, DYNC2H1, BCL2L15, C1QTNF1, ULK3, SNORA13, RBAK-RBAKDN, DZIP3, LOC728084, CTSL, CRYGN,
GALK1, PRMT5, DDO, SCGB3A1, PHAX, MIR4784, YBEY, KIF7, BECN1, PLPPR2, STMN1, MCF2L2, BCL6B, MYH10, NLRC4, IFI27L2, KIN, NXT1, SIGMAR1, OR10P1, TMEM37, NRARP, COMMD7, NBPF1, PCP4L1,
CCT7, FDXACB1, SLC26A2, OLAH, RPF2, PHLDA3, TENT5B, SERTM1, TEF, ADCK1, TUBG2, TBPL1, GOT1, ZNF771, CD300C, CES1P1, PEX2, NTN3, PRDX4, IPO8, ISM2, P2RY14, ANKRD45, SRSF8, KCNG4,
BAALC-AS2, DNAAF11, GP1BB, TMOD3, CSTF1, LHFPL5, TOB1, FLT1, SGK2, DIRAS2, STRA13, FIBCD1, HAND2-AS1, MRPS26, MIR663A, CRYGD, TMC4, SLC2A10, LOC100287765, BBS2, PPP1R36, SPINK2, ARHGEF10, SLC7A6, TJP2,
MIR1292, ANKRD29, LOC100505738, THEM6, NENF, PGRMC2, SASH1, APOBR, RASGRF1, ASB2, MICALL1, NPHS2, EIF2S1, MROCKI, MEF2B, SNORD70, LOC388553, PDE3A, LRRC46, SHE, CIMIP6, CABP1, MNS1, ZNF540, TUSC1,
ZNF85, ADAMTSL5, DNAJB2, KIFAP3, TCN1, GTSE1, MCF2L, PBX4, TMEM147, ARMCX5, CALML4, ITGB1, C2CD4B, CAND2, HSF2BP, SLC38A7, TACSTD2, BTF3L4, ERICH6B, BRF1, SUCLG2, APOBEC3B, MACROH2A2, TUBA1B, RECK,
SLC22A11, HTR1B, SLEAR, PTGDR2, ALKBH7, PAK6-AS1, LRFN4, CNTN1, MIS18A, LRP8, WNT10A, TSPAN12, HTRA4, MED24, TBC1D8B, CTHRC1, HOXD9, AP5Z1, KL, LOC100499467, MEIG1, CCDC141, METTL2A, PPM1L, PCDHGC4,
TNFRSF13C, RHCG, SLC16A10, CDH24, DMRT2, EXOSC1, RTL10, LINC01530, PF4V1, SANBR, SCAND1, STAP1, LOC100506686, NMUR1, ZNF488, CCN3, COX10, DERA, FAM53C, ARMC1, ETNK2, FAM90A1, BHMT2, SCUBE3, ZBTB7C,
HNRNPDL, MIR4733, EOMES, CRYZ, THAP7, DISP2, ASCC1, KIRREL1, SSR2, TMEM237, PVR, UBE3D, CCDC9, LOC100506660, C3orf62, ZNF280B, BTLA, ROR2, SEMA6C, DHH, TLR9, PRIM2, TXNDC15, LINGO1, GGA3,
RNF32, SACS, ZFP1, SNORD59A, ABRAXAS2, PPP4R4, MIR24-2, DNAJC16, DIRAS3, DHX34, CCN1, RCAN3, PAQR5, FMOD, GCN1, IMPA1, RPP25L, LINC00336, TWIST2, TUBGCP5, TLE2, PRAME, BCL9, PSMG2, RNF217-AS1,
DKKL1, ILDR1, UMODL1-AS1, KLHL2, LOC100505715, PYCR1, SLC22A20P, SLC44A2, C1QL1, TLE1, SOWAHA, ERMP1, LOC100335030, RRP12, GNA14, PACSIN3, LOC729950, SUSD5, GCSAM, MAP1LC3B2, ZNF436, ZNF606, MAP1S, GCM2, UNC50,
NKX6-1, NBPF10, GPR137, RANBP1, CDKL1, CENPH, ATP6V0E1, INTS14, RRAD, CAMTA2, CEP131, STXBP6, CCDC50, DBIL5P, GRPEL2, ZNF32, TRIM3, TIPARP, THAP5, PDCD5, USP2, USPL1, ZNF532, LOC100128977, ZNF875,
TTPA, UPF1, DUOX2, TRIP6, ALOX15, DHRS4L2, PATL2, RCAN3AS, SNORD2, PMM2, PKN3, PTK6, EXD1, MXRA8, TM9SF1, LOC643037, CSRNP2, TUFM, CFAP161, RGS22, ERGIC3, TTF1, RSPH14, KANK4, DTNA,
YBX3P1, DNAJC28, ZNF890P, SLAIN1, OCIAD2, CLMB, MAP6, SP7, PRTG, LOC285626, CHPF, LETM1, MATN3, MST1, POPDC1-AS1, SH3YL1, WFDC1, SHROOM4, ANKEF1, MSMO1, HAGH, GPR31, RINL, PTGES, LINC00954,
CHAD, CROCC, BMX, CNN2, ERAP2, MRPL48, MDFI, PYGO2, STX3, CHGB, LYPD6, SNORA61, UVSSA, COPS6, SMIM5, RRAGC, LOC285375, ZNF620, HYKK, EVI5, SPATS2L, LOC100287944, MAK, MAPT, PRP4K,
MARS1, CAPS2, PJA1, FAM53A, GAB1, TSPYL5, ABCA6, MIR1184-2, LINC00852, FXN, LOC728613, PAFAH1B3, NCAPD3, RSPH4A, RASAL1, TM2D3, DNAJA4, USP20, ART5, RLN2, CDC20B, SLC25A4, AP1AR, C1R, SMARCAD1,
LOC100506385, LINC02875, SPDYA, ERGIC1, TSHR, DOCK3, RGS1, FAS, CCDC181, LOC100233209, TIGD6, SNORD50B, ZNF140, CABCOCO1, HEBP1, CGN, FCRL5, KDELR2, PLEKHA3, ZNF843, CEP70, PRAF2, MIR650, ZBTB49, PON2,
CACNB2, SNORA69, TPRA1, LINC00472, AKT3, AK3, PACS2, SNORD45A, MTARC2, AZIN2, CD6, GPC4, RUNX2, BRCC3, TOP6BL, DHX35, ELFN2, CPXM1, ERBB3, LOC100128338, USH1C, SEMA3G, TTK, ANKRD36BP2, SNAP47,
IFI35, TRIM67, SULT1C4, DDAH2, MYZAP, CFAP44, PKDREJ, ARL6, COPRS, FAM110A, BAALC, RAB19, TKT, ZNF76, DYNLRB2, TFCP2L1, CXCL3, GPR162, PLEKHA4, STEAP1B, LOC100507600, SCN11A, SSPN, PATJ, MMRN2,
ATP5PF, MERTK, TESK1, HORMAD2, SGK1, RBBP4, VGLL3, DRC1, AFG2A, NDUFB2, RTL8B, ABHD14B, CIMIP2C, STAB1, KCTD21, BAIAP2L1, MIR3136, SPATC1L, IFNA2, RPP38, SMAD1, LRRC73, RUFY4, SPATA32, NMU,
CCNA1, PRCD, DHRS3, DIDO1, MYRF, ASB7, TRAF5, FAM47E-STBD1, SPRY2, PLLP, IDH3G, EPB41L5, TMEM74, TTC19, MIR2682, ENPP5, CFAP221, IDH3B, MAP10, LOC149086, KCNG3, LOC63930, ANTKMT, PLAC1, BBS1,
NUGGC, CLDN12, HMCN1, LMBRD1, TMTC1, LOC100506714, USP11, TEX9, ZNF708, DUSP26, ERCC5, LARS1, ZNF823, THUMPD1, LOX, HPRT1, SEC61A2, EPCIP, ALG10, ACYP2, BATF2, HSF5, IL2RA, MIR4727, NAF1,
ZHX1, HOPX, PRSS12, GATA3, MIR3714, EPGN, CHRDL1, TFB1M, CNTD1, PIR, ERG28, AVPI1, IFNA14, SSNA1, AXL, MRPS9, MIR802, ANGPTL6, CGREF1, RDH12, RPTOR, FAM220A, AGK, HLA-H, ADAR,
C18orf54, MIR628, DRC5, FAM133B, AQP5, TMEM45A, TOM1L1, EXOSC5, PPM1M, ADAMTS7, PICK1, KCNS3, INPP4B, SHISA4, CFAP251, RGS16, CHCHD5, CCDC116, RAB3IL1, RBAK, NECTIN1, LOC100128252, SELENOI, HLA-L, SLC2A4,
CNRIP1, GPM6B, ETFBKMT, CBR3, ZC3H8, RPL7A, VWA1, ECT2L, TSPAN7, GTF3C3, LOC100131691, TDRD10, DSP, SLC25A24, COL21A1, MFSD2B, AQP3, TSC22D1, HTR2A, DZIP1L, MEGF10, CPB2, GHRL, SFXN1, IFNA8,
EGF, IRGQ, DPYSL2, GREB1, SLC25A27, FCGR3A, TTC23L, TCEANC, TFPI, APBB1, SLC27A3, CHRNB4, CTPS2, SKAP1, RASGRP1, CEP295, ZBED6, LOC728723, SNORD59B, SNORD26, IZUMO1, PIP5KL1, OXCT2, SPOCK3, NDUFAF4,
PARP12, BRWD1-AS1, MAP4K1, ZNF366, IDS, DRC11, CYTL1, NEK3, PLPP3, YTHDF2, ADAMTS17, KDM3A, SMIM43, MYBL1, KAT7, RIIAD1, ALOX15P1, RPUSD3, KCTD16, LOC100498859, ZNF75A, CFH, LCE3A, XKRX, CTTN,
TMEM25, TBC1D19, SYCE2, SYN2, LOC646278, COLQ, KLHL32, LOC442421, ACOT12, TAX1BP1, MT1L, C19orf73, SNHG28, SMPD3, SLC9C1, KLRG2, GRAMD1A, SAMSN1, MIR4482, FAM241B, RPS21, CRLF2, KLC3, MIR4729, ATG2B,
LUZP1, BLTP2, PARP16, ELAVL3, MBTPS2, GIPC1, MPHOSPH10, MFSD8, CALB2, HIBADH, CA4, SCAP, ABHD12B, GPR20, TSACC, CACNA1C, SDR42E1, DSC2, MST1R, THBS2, SNORA26, PLCXD1, MAFK, MPP3, GTSE1-DT,
SLA2, MCC, CASTOR3P, MKLN1, DENND6A, H4C9, RNF216, WSCD2, ETV4, THRB, WDR41, CIMAP1C, LYAR, RNF182, UROD, HES1, DRD4, MIR4648, CLIC2, MIR3138, SYT15, TRIM11, FAM216A, ENC1, OXT
